ribosomal small subunit binding
Xenopus laevis, Gene Ontology annotations

Binding to a small ribosomal subunit.

Identifier: GO:0043024
Parent terms: is a ribosome binding
Aspect: molecular function
Evidence codes: IEA electronic annotation; ISS sequence or structural similarity

Genes annotated directly (2):
- dhx29.L (DEAH-box helicase 29 L homeolog): enables, ISS
- ptcd3.L (pentatricopeptide repeat domain 3 L homeolog): enables, IEA; ISS
